mesodermal cell fate commitment (GO:0001710)
Caenorhabditis elegans, WormEnrichr library GO Biological Process 2018

Set type: genes annotated to a Gene Ontology biological process

Genes (13):
end-3 fozi-1 tbx-35 eya-1 sem-2 ceh-51 hlh-8 ceh-34 ceh-20 unc-62 pop-1 drag-1 let-381
